GO term: regulation of catecholamine metabolic process
Species: Mus musculus
Database: Gene Ontology annotations
Description: Any process that modulates the frequency, rate or extent of the chemical reactions and pathways involving catecholamines.
Identifier: GO:0042069
Synonyms: regulation of catecholamine metabolism
Parent terms: is a regulation of amine metabolic process; is a regulation of primary metabolic process
Regulates: regulates catecholamine metabolic process
Child terms with annotated genes: regulation of dopamine metabolic process (22)
Aspect: biological process
Evidence codes: IEA electronic annotation; ISO sequence orthology

Genes annotated directly (1):
- Vhl (von Hippel-Lindau tumor suppressor): involved in, ISO; IEA

Further genes annotated to more specific terms (22):
Hprt1 Pnkd Maob Comt Epas1 Snca Nt5dc2 Drd4 Npy Gpr37 Htr1a Slc6a3 Itgam Vps35 Tacr3 Abat Nr4a2 Drd1 Chrnb2 Htr2c Park7 Prkn
